# Focal palmoplantar keratoderma with joint keratoses ORPHA:370002

Organism: Homo sapiens
Source: Enrichr library Orphanet Augmented 2021
Set type: genes associated with a disease
Resource: http://www.orphadata.org/

Genes (101):
LCE3D SPINK5 KLK7 LY6D LCE1D SLC39A2 PSAPL1 LCE2B KLK5 KRT5 AADACL2 SPRR2A SCEL LCE3E PKP1 SERPINB13 LIPK LCE6A FLG2 PLA2G4E LY6G6C CALML5 SLC10A6 FOXN1 PNLIPRP3
DSG4 KLK8 LCE1C FAM25C SPRR2G SERPINA12 A2ML1 LGALS7B BPIFC FAM25BP SPRR4 SERPINB12 DSC3 RPTN KRTDAP KLK9 KRT2 UNC93A SPRR2B PGLYRP3 TMPRSS11F LGALS7 LCE1E LCE2D AZGP1P1
DSG1 FAM25G SBSN KRT77 LCE5A SPRR1A SLURP1 FRG2HP CRCT1 CLCA2 CALML3 SPRR1B SPRR2E TRIM29 CWH43 DSC1 KRT78 RNASE7 S100A7 KPRP IL36RN CERS3 IVL KRT6A WFDC5
KRT16 BBOX1 IL38 KRT6B CDSN PLA2G2F LCE1B KPLCE KRT16P6 PGLYRP4 SDR9C7 CARD18 LCE1F KRT6C KRT14 PIK3C2G FAM25A SPRR2D LCE2C S100A7A NEU2 LCE1A DSG3 LCE2A SACK1C
LORICRIN
